Progressive calcification of costochondral cartilage
Homo sapiens, Human Phenotype Ontology gene annotations

Identifier: HP:0006600
Parent terms: is a Abnormality of the costochondral junction; is a Calcification of cartilage

Genes with this phenotype in their diseases (1):
- DDR2 (discoidin domain receptor tyrosine kinase 2): spondyloepimetaphyseal dysplasia-short limb-abnormal calcification syndrome (OMIM:271665)
